miR-499a-5p
Homo sapiens, TargetScan Human 7.2

Method: predicted from conserved seed matches in 3' UTRs; 8mer sites are usually the strongest, then 7mer-m8 and 7mer-A1

Predicted targets whose best site is 7mer-a1 (133):
- YBX1 (Y-box binding protein 1)
- CNTNAP5 (contactin associated protein family member 5)
- COL4A3 (collagen type IV alpha 3 chain)
- ETS1 (ETS proto-oncogene 1, transcription factor)
- TCF12 (transcription factor 12)
- FZD4 (frizzled class receptor 4)
- CDCA4 (cell division cycle associated 4)
- FEM1C (fem-1 homolog C)
- ARID5B (AT-rich interaction domain 5B)
- FAXC (failed axon connections homolog, metaxin like GST domain containing)
- SLC45A4 (solute carrier family 45 member 4)
- STC1 (stanniocalcin 1)
- RNF115 (ring finger protein 115)
- TSHZ2 (teashirt zinc finger homeobox 2)
- SLC24A2 (solute carrier family 24 member 2)
- DCAF12 (DDB1 and CUL4 associated factor 12)
- MED13 (mediator complex subunit 13)
- GATA4 (GATA binding protein 4)
- SRPK2 (SRSF protein kinase 2)
- SH3BP5 (SH3 domain binding protein 5)
- PIP5K1C (phosphatidylinositol-4-phosphate 5-kinase type 1 gamma)
- ZSWIM6 (zinc finger SWIM-type containing 6)
- TRIM13 (tripartite motif containing 13)
- ASB7 (ankyrin repeat and SOCS box containing 7)
- FZD8 (frizzled class receptor 8)
- EIF4A2 (eukaryotic translation initiation factor 4A2)
- FNIP1 (folliculin interacting protein 1)
- TSPAN12 (tetraspanin 12)
- CCDC71L (coiled-coil domain containing 71 like)
- HOXD9 (homeobox D9)
- EIF3J (eukaryotic translation initiation factor 3 subunit J)
- ENAH (ENAH actin regulator)
- SLC41A1 (solute carrier family 41 member 1)
- EPHA3 (EPH receptor A3)
- KCNN3 (potassium calcium-activated channel subfamily N member 3)
- KLHL15 (kelch like family member 15)
- CHSY3 (chondroitin sulfate synthase 3)
- NRIP1 (nuclear receptor interacting protein 1)
- TBC1D22B (TBC1 domain family member 22B)
- POGZ (pogo transposable element derived with ZNF domain)
- RIMS1 (regulating synaptic membrane exocytosis 1)
- BCL11B (BCL11 transcription factor B)
- CLYBL (citramalyl-CoA lyase)
- PTPDC1 (protein tyrosine phosphatase domain containing 1)
- PDE10A (phosphodiesterase 10A)
- PPP6C (protein phosphatase 6 catalytic subunit)
- MICOS10 (mitochondrial contact site and cristae organizing system subunit 10)
- CDK14 (cyclin dependent kinase 14)
- WDR41 (WD repeat domain 41)
- USP47 (ubiquitin specific peptidase 47)
- DYRK2 (dual specificity tyrosine phosphorylation regulated kinase 2)
- FAM110B (family with sequence similarity 110 member B)
- GJA9 (gap junction protein alpha 9)
- LRRTM1 (leucine rich repeat transmembrane neuronal 1)
- LRP6 (LDL receptor related protein 6)
- TGFBR1 (transforming growth factor beta receptor 1)
- CISD2 (CDGSH iron sulfur domain 2)
- MYH10 (myosin heavy chain 10)
- SIX1 (SIX homeobox 1)
- VKORC1L1 (vitamin K epoxide reductase complex subunit 1L1)
- PPP3CB (protein phosphatase 3 catalytic subunit beta)
- CREBZF (CREB/ATF bZIP transcription factor)
- RNF145 (ring finger protein 145)
- EFNB1 (ephrin B1)
- GABRA1 (gamma-aminobutyric acid type A receptor subunit alpha1)
- CRP (C-reactive protein)
- DERL2 (derlin 2)
- SECISBP2L (SECIS binding protein 2 like)
- SYAP1 (synapse associated protein 1)
- XKR4 (XK related 4)
- DDX3Y (DEAD-box helicase 3 Y-linked)
- TACC1 (transforming acidic coiled-coil containing protein 1)
- FBXO42 (F-box protein 42)
- INSR (insulin receptor)
- COLQ (collagen like tail subunit of asymmetric acetylcholinesterase)
- EBF1 (EBF transcription factor 1)
- HP1BP3 (heterochromatin protein 1 binding protein 3)
- GPBP1 (GC-rich promoter binding protein 1)
- ANKS1B (ankyrin repeat and sterile alpha motif domain containing 1B)
- RFX7 (regulatory factor X7)
- ABI1 (abl interactor 1)
- CDH2 (cadherin 2)
- APC (APC regulator of Wnt signaling pathway)
- DLD (dihydrolipoamide dehydrogenase)
- THRA (thyroid hormone receptor alpha)
- EIF4E3 (eukaryotic translation initiation factor 4E family member 3)
- ANKRD13C (ankyrin repeat domain 13C)
- RANBP9 (RAN binding protein 9)
- SRCIN1 (SRC kinase signaling inhibitor 1)
- GXYLT1 (glucoside xylosyltransferase 1)
- EYA4 (EYA transcriptional coactivator and phosphatase 4)
- RAB21 (RAB21, member RAS oncogene family)
- INSIG1 (insulin induced gene 1)
- UBN2 (ubinuclein 2)
- NLK (nemo like kinase)
- MYCBP (MYC binding protein)
- HOOK3 (hook microtubule tethering protein 3)
- C6orf120 (chromosome 6 open reading frame 120)
- RAB11FIP4 (RAB11 family interacting protein 4)
- MMP16 (matrix metallopeptidase 16)
- TLE4 (TLE family member 4, transcriptional corepressor)
- SNX2 (sorting nexin 2)
- MTX3 (metaxin 3)
- IRX5 (iroquois homeobox 5)
- GLYR1 (glyoxylate reductase 1 homolog)
- SNRK (SNF related kinase)
- ELAVL2 (ELAV like RNA binding protein 2)
- SHCBP1 (SHC binding and spindle associated 1)
- CELSR1 (cadherin EGF LAG seven-pass G-type receptor 1)
- SATB1 (SATB homeobox 1)
- HOXD10 (homeobox D10)
- DDX3X (DEAD-box helicase 3 X-linked)
- FOXG1 (forkhead box G1)
- MTMR3 (myotubularin related protein 3)
- EEA1 (early endosome antigen 1)
- LRRC8A (leucine rich repeat containing 8 VRAC subunit A)
- MAP3K2 (mitogen-activated protein kinase kinase kinase 2)
- PPM1D (protein phosphatase, Mg2+/Mn2+ dependent 1D)
- CDKN1A (cyclin dependent kinase inhibitor 1A)
- RBMS3 (RNA binding motif single stranded interacting protein 3)
- KIF5B (kinesin family member 5B)
- RNF152 (ring finger protein 152)
- RAB3C (RAB3C, member RAS oncogene family)
- EIF4G2 (eukaryotic translation initiation factor 4 gamma 2)
- PTPRG (protein tyrosine phosphatase receptor type G)
- AGO3 (argonaute RISC catalytic component 3)
- IL1RAPL1 (interleukin 1 receptor accessory protein like 1)
- ATAD1 (ATPase family AAA domain containing 1)
- EIF5 (eukaryotic translation initiation factor 5)
- SCN2B (sodium voltage-gated channel beta subunit 2)
- BHLHE41 (basic helix-loop-helix family member e41)
- C1D (C1D nuclear receptor corepressor)
- FNDC3A (fibronectin type III domain containing 3A)

Predicted targets whose best site is 7mer-m8 (111):
FBXW7, UBN1, SPRED1, RASGRP3, PPFIA2, FAM217B, FGF9, LMCD1, TANC1, LMX1A, RMND5B, THRB, CDK13, MAPRE2, KIF3C, RYBP, WWC2, DNAJB2, PRKAB2, PAIP2B, RNF44, AURKA, SETBP1, CNTNAP2, PDCD4,
TSPAN6, GPC6, SERTAD2, PAPOLA, IKZF5, FAM168B, KIF26B, ACBD5, RCAN3, FNIP2, HSPA4, CHL1, CDK6, COMT, SDC2, CDYL2, ADAM10, JAG1, TMEM178B, UBE2W, UBE2N, RAD54L2, MARCKS, DCUN1D1, C2CD2,
SLC35F1, IMPG2, SORL1, DDX4, PROSER2, EIF4E, ZNF281, ACVR2B, PTP4A1, GMFB, ZNF518B, FAM168A, VGLL2, PCYOX1, PDE3B, MSL1, NOL4L, FOXO4, ESRRG, ITGBL1, ABAT, TRERF1, AP1G1, FAM204A, ZBTB10,
DNAL1, LIMS1, SINHCAF, STAT1, MEIS1, PBRM1, DCC, TARDBP, MINDY2, SOX4, FUBP3, HSPA4L, YY1, AZIN2, UBE2NL, IRF2BPL, CSRNP3, FAM131B, LARP4B, FBXL3, ZNF280C, MTDH, RNF220, GREB1, STAU2,
PLXNC1, EVI5, SLC7A6, SLC25A12, CMC1, AEBP2, PSD3, PPIL4, JPH1, CHD9, GPR180

Predicted targets whose best site is 8mer (177):
ABCB7, ADCYAP1, ADPRH, AHCYL1, AKR1D1, ANKRD40, AP3S1, ARGLU1, ARID2, ARMC2, ATF2, ATRN, BNC2, BTG1, C5orf24, CACNB2, CAMTA2, CAPN7, CCDC50, CD38, CDC27, CDC6, CDCA7, CDK19, CELF1,
CFL2, CLDN11, CMIP, CNOT6L, CNTN5, COMMD2, CPSF2, CSNK1G1, DCP2, DCUN1D5, DENND4C, DGCR8, DNM1L, DSN1, DUSP11, E2F3, EDAR, EEIG2, ELAVL4, ELMOD2, EML4, EPB41L2, EPHA5, ERO1A, FAM76A,
FBXL4, FGF2, FKBP5, FNBP4, FOXP2, FUT9, FYN, H2AZ1, H3-3B, HAUS6, HIC2, HLCS, HNRNPA2B1, HNRNPC, IFFO2, IKZF2, INIP, INO80, JADE1, KCTD16, KDM7A, KIAA1614, KLF7, KLHL42, KPNA3,
LAMP3, LCOR, LIN28B, LMNB2, LRCH2, LRIG2, LRP8, LRRC8C, MAPK6, MED7, MRPS35, MSH6, MSI2, MYEF2, MYLK, NAV2, NIPAL1, NOCT, NOVA1, NRARP, NUP88, ORC2, OSBPL1A, P4HA1, PACS2,
PANK1, PCDH7, PEDS1, PEDS1-UBE2V1, PFN2, POLB, PPP3CA, PRKAA2, PRKAR1A, PRMT3, PRR18, PTAR1, PTBP2, PTBP3, PTEN, PTPN4, PURB, QKI, RAB22A, RAB5C, RALYL, RBM12, REEP1, RELCH, RNF114,
RRAGB, RSBN1, RTKN2, SAMD8, SCN4A, SCRG1, SCRN1, SEC11A, SEC62, SGIP1, SH3BGRL2, SH3KBP1, SHISA6, SLC12A2, SLC30A4, SLC66A3, SLC8A3, SMC6, SMIM15, SOS2, SOX5, SOX6, SPNS2, SRGAP2, SRSF4,
ST3GAL6, STEAP2, SYBU, SYT1, TBC1D15, TESK2, TMBIM6, TOP1, TOX3, TRIM67, TSPAN3, UBE2V1, UBE2V2, USP24, VAV3, VCPIP1, WDR82, XRN1, YIPF4, YIPF6, ZDHHC13, ZDHHC2, ZEB2, ZIC3, ZNF19,
ZNF24, ZNRF2
